dna damage;
Homo sapiens, Harmonizome dataset GAD Gene-Disease Associations

Set type: disease
Association: gene-disease associations curated from genetic association studies
Measurement: genetic association by data aggregation from genome-wide association and other genetic association studies

Genes (14):
ALAD, ATM, DUT, EPHX1, GSTM1, GSTT1, MBD4, MGP, MPO, NQO1, SMUG1, TDG, UNG, XRCC1
